infections
Homo sapiens, Harmonizome dataset GeneRIF Biological Term Annotations

Set type: biological term
Association: gene-biological term associations from literature-supported statements describing functions of genes
Measurement: association by literature curation

Genes (310):
CYP2B6, IL2, IFNG, C2, ELANE, CXCL13, SFTPD, HLA-G, BST2, PHEX, CD81, KIR2DL5A, DEFA5, ITGAV, GZMB, MIR146A, BPIFA1, PROM1, HMGB1, KIR3DS1, BRD4, TGFB1, IFNL3, SLC11A1, MX1,
LOC647275, LCN2, TLR5, VLDLR, CFH, PIAS2, TRAF6, CD274, PLAU, MS4A1, CAMP, NPPB, PDCD1, FASN, TNFRSF13B, CLDN1, PIK3R1, RNASE3, DEFA1, MIF, CDKN2A, PTX3, MAL, IL21, RHOH,
CCL3, IL17A, DOCK8, PRPS1, CXCL10, DMBT1, ISG20, MAPKAPK2, CD46, KLRC1, BTLA, IL10, TNF, RNASEL, IL12RB1, EIF4G1, CD4, PCBP1, TLR6, HLA-B, TPP2, FUT2, IL1A, CD1D, ITGB6,
CXADR, CREB1, CXCL8, MYD88, MAPK1, UPK1B, IL32, LGALS3, PPARG, ICAM1, OGG1, CALCA, HLA-A, MIR30B, PTPN11, IL5, CYLD, HAMP, RNASE7, RBCK1, ERVW-1, STAT2, MBL2, NECTIN4, FCGR1A,
PGLYRP2, SFTPA1, SCARB1, DEFA3, CCR5, C1QBP, CCL5, PRF1, PCBP2, NOS3, CFI, IRGM, C5, IFNL2, CTSS, PPBP, CXCL9, LMAN1, FCN1, TLR8, ALAD, TLR2, IRAK1, CD83, CD1E,
IRAK3, BMP2, STING1, ELAVL1, FASLG, IRAK4, IFIH1, MAPK3, KLRG1, SERPINA1, ADM, IRF3, MICB, GRK2, IGF2R, ATG16L1, OSM, EGFR, GH1, NOS2, TACR1, TP53, PCNA, VIPR2, IDO1,
THBD, IL1B, NEWENTRY, SOCS1, OAS1, SPTAN1, MAVS, CR1, IRF9, NOD2, SCGB1A1, TLR1, GOLM1, LTF, CYP2D6, CPT2, CBLB, MUC1, TFRC, IL2RG, P2RX7, FCGR3B, IL6R, GJB2, IL6,
CARD9, FOXP3, SHBG, AKT1, IFNGR1, AREG, IFNA1, APOBEC3G, DNM2, CTCF, NOD1, CLEC7A, KIR2DL2, SAA1, CRLS1, NAMPT, MPV17, TBK1, IL15, MGMT, FCN2, LTB, HP, IFNL1, F3,
CTLA4, NUP62, NFKB1, IFNA2, G6PD, CD209, PLAUR, CEACAM3, IL7R, MTOR, TNFRSF4, TIRAP, FN1, KIR2DS5, MUC5AC, DEFB1, PON2, CFTR, PML, STAT1, TAC1, IL4, LTA, IL33, MAPK8,
HGF, ACKR1, TLR9, TBX21, IL22, SFN, APOE, GSTM1, IL23A, EDN1, BIRC5, FCGR2A, MLH1, NLRP3, TLR7, SRSF3, IGF2, PLA2G2A, MASP2, TLR3, HLA-E, CD28, CD63, C4A, LY96,
PTGS2, CYP2C19, TSLP, KIR2DL5B, SP110, SOD1, UCN2, FOS, CX3CL1, STAT3, TNFSF14, CCR1, TARBP2, ACE, DCD, VDR, CD1A, DPP4, TREM1, IL33R, C6, CYBB, SFTPB, HIF1A, RAC2,
SLPI, CRP, HLA-DQB1, PROS1, CCL2, BPI, CASP3, SGPL1, TRIM22, FPR1, CD40LG, H19, CD59, CCL3L1, EMD, HLA-DRB1, MIR23B, C1QA, IGHG2, CD40, TF, ADA, SLC26A4, TLR4, IL18,
MICA, LILRB1, APOBEC3H, DSG2, TNFSF10, FAS, RIGI, RIPK1, MIR2909, IFNB1
